abnormal skin adnexa morphology
Mus musculus (genes given as human orthologs), Harmonizome dataset MPO Gene-Phenotype Associations

any structural anomaly of the tissue or structures associated with or embedded in the skin such as hair and hair follicles, sweat glands, sebaceous glands and claws or nails (Mammalian Phenotype Ontology, MP_0010678)

Link: http://www.informatics.jax.org/searches/Phat.cgi?id=MP:0010678
Set type: phenotype
Association: gene-phenotype associations from phenotyping studies of knockout mice
Measurement: association by various assays depending on phenotype

Genes (622):
A2M, AARS1, ABCC6, ACACB, ACD, ACER1, ACP2, ACVR1B, ADAM17, ADAMTS2, ADAMTS20, AEBP1, AGA, AGAP2, AGPAT2, AHR, AIFM1, AKT1, ALDH16A1, ALX4, ANGPTL2, ANPEP, AP3B1, AP3D1, APC,
APOE, APRT, AQP2, ARCN1, AREG, ARHGAP1, ARHGAP5, ARHGEF4, ARID4A, ARPC2, ARPC4, ASIP, ASL, ASPRV1, ASS1, ATF4, ATP2A2, ATP7A, ATP7B, ATP8A2, ATR, ATRN, B4GALT1, BAG3, BARX2,
BCAT2, BCKDK, BCL2, BCL2A1, BCL2L11, BECN1, BLOC1S3, BLOC1S4, BLOC1S5, BLOC1S6, BMAL1, BMP7, BRAF, BRCA1, BRCA2, BRD7, BSCL2, BSX, BTD, BTN1A1, BUB1B, C12orf43, C8orf44-SGK3, CABP1, CACNA1A,
CASK, CASR, CAV1, CBL, CBS, CBX7, CBY1, CCDC57, CCND1, CCNE1, CD109, CD34, CD44, CDC42, CDH3, CDK5RAP2, CDKAL1, CDKN1A, CDKN2C, CDSN, CEBPB, CEBPD, CELSR1, CHD2, CHUK,
CIDEC, CISD2, CITED1, CLCN1, CLDN1, CLPS, CNOT3, CNR2, COL17A1, COL19A1, COL1A1, COL5A2, COL5A3, COL7A1, COP1, COQ9, CORIN, CPAP, CREB3L1, CRH, CSF1, CSF1R, CSF2, CST6, CTC1,
CTNNB1, CTSA, CTSC, CTSE, CTSV, CUX1, CYP19A1, CYP26B1, CYP7A1, CYP7B1, DBI, DBNL, DCR, DCT, DDR1, DEGS1, DGAT1, DGAT2, DHCR24, DIAPH1, DLG4, DLX5, DLX6, DNASE1L2, DOCK7,
DRD1, DRD2, DSC1, DSE, DSG3, DSG4, DST, DTNBP1, DUSP26, E2F2, E2F3, E2F5, EBF1, EBP, EDA, EDAR, EDARADD, EDN3, EDNRB, EED, EFEMP1, EFEMP2, EFNB1, EGFR, EIF3C,
ELF5, ELOVL3, EN1, ENG, ENPP1, EPG5, ERBB3, ERCC1, ERCC2, ERP44, ESR1, ESR2, ETS2, ETV4, EWSR1, FABP5, FARP2, FAS, FBLN5, FBN1, FGF10, FGF5, FGF7, FGFR2, FHIT,
FIG4, FIGN, FKBP4, FLG, FOXA1, FOXB1, FOXC1, FOXE1, FOXI3, FOXN1, FOXP3, FOXQ1, FRAS1, FREM2, FST, FURIN, FZD4, FZD6, GAB1, GABBR1, GAL, GATA3, GATA5, GATM, GBF1,
GGT1, GJA1, GJB6, GLI2, GLI3, GNA11, GNAQ, GNAS, GNRHR, GOLM1, GPAT4, GPC3, GPC5, GPR161, GPRC6A, GRHL1, GSN, GTF2IRD1, GUCY2C, HELLS, HEPH, HERC3, HMGA2, HNF1A, HOXB8,
HOXC13, HOXC6, HOXD13, HPRT1, HPS1, HPS3, HPS4, HPS5, HPS6, HPSE, HR, HRAS, HTATIP2, HTR2C, HTRA2, ID2, IDS, IDUA, IFT88, IGF1, IGF1R, IKBKG, IL13, IL2RB, IL4,
IL6, IL6ST, INHBA, INHBB, INS, INSIG1, IRF2, IRF6, ITGA2, ITGB2, ITGB4, ITGB6, ITPA, ITPKB, ITPR3, ITPRID2, JAK1, JAM3, KCNJ11, KCNN2, KDM4C, KDM7A, KIAA1549L, KISS1, KISS1R,
KIT, KITLG, KL, KMT2A, KRT10, KRT17, KRT25, KRT27, KRT31, KRT4, KRT71, KRT75, KRT76, KSR1, L1CAM, LACTB2, LALBA, LATS1, LBH, LBR, LDLR, LEF1, LEP, LEPR, LHX2,
LIF, LIPA, LIPE, LIPH, LIPI, LMNA, LMX1A, LMX1B, LPIN1, LRIG1, LRIG2, LRP4, LRP6, LRRK2, LUM, LYST, LYZ, MAB21L1, MAD2L2, MAP1B, MAP3K14, MAPK8, MAPT, MBD5, MBTPS1,
MC1R, MC5R, MCM2, MCOLN1, MCOLN3, MECP2, MED1, MFGE8, MGRN1, MIR205, MIR378A, MITF, MKLN1, MLANA, MLPH, MMP14, MOCS1, MPV17, MPZL3, MRTFA, MSX2, MTA1, MTA2, MTHFR, MTURN,
MYBL1, MYO10, MYO5A, MYO6, MYO7A, MYSM1, NAGLU, NAGS, NCOA1, NCOA3, NCOA6, NDUFS4, NEK1, NEO1, NEURL1, NFKB1, NFKB2, NFKBIZ, NGF, NGFR, NHLH2, NME1, NOG, NOS2, NPY4R,
NRG1, NRG3, NSDHL, NSUN2, NTN1, NTRK1, OAT, OCA2, ORAI1, OSMR, OSTM1, OTC, OVOL1, OXR1, OXT, PAH, PAX3, PAX6, PCBD1, PDE3B, PDS5A, PDX1, PDYN, PEPD, PER2,
PEX3, PFAS, PFKL, PFN1, PGF, PGR, PHB1, PHF2, PIN1, PKP3, PLCD1, PLD4, PLG, PLIN1, PLIN2, PLXNB2, PMEL, PNN, POLG, POMC, PORCN, POU3F2, POU3F4, PPARD, PPARG,
PPP1R13L, PRF1, PRIMPOL, PRKAB1, PRKN, PRL, PRLR, PRMT2, PROKR2, PRSS8, PSTPIP2, PTCH1, PTCH2, PTPN6, PTPRF, PTS, PXDN, PXMP2, PYGO2, RAB27A, RAB38, RABGGTA, RAD18, RAF1, RAG1,
RAG2, RASSF9, RB1, RECQL4, RELA, RELB, RELN, RGN, RHOT2, RIPK4, RLBP1, RLN1, RLN3, ROBO1, RORA, RPL24, RPL38, RPS7, RSPO2, RUNX2, RUNX3, RUVBL2, RXFP1, RXRA, RYR1,
SACK1G, SAMD4A, SAV1, SCARF1, SCD, SCG5, SCNN1B, SEA, SEMA4C, SERPINE1, SERTAD2, SFN, SGSH, SH3KBP1, SH3PXD2B, SHARPIN, SHH, SIK3, SIRT1, SIRT2, SIRT6, SIRT7, SLC16A2, SLC24A5, SLC27A4,
SLC30A4, SLC35C1, SLC39A2, SLC45A2, SLC52A2, SLC7A11, SLIT2, SLITRK5, SMAD3, SMOC1, SMTN, SNAI2, SNAP25, SNX5, SOAT1, SOCS5, SOX10, SOX18, SOX2, SOX21, SP6, SPAG9, SPINK1, SPINK5, SPTA1,
SPTBN1, SQSTM1, SRA1, SRC, ST14, STAG1, STAT5A, STAT5B, STAT6, STEAP4, SUFU, SZT2, TAL1, TBC1D20, TBK1, TBX10, TBX15, TBX19, TBX3, TERC, TERF2IP, TFF1, TGFA, TGFB1, TGM3,
THRA, TICRR, TIMM23, TIMP3, TK2, TM9SF4, TMEM79, TMEM98, TMPRSS6, TNF, TNFRSF11A, TNFSF11, TOM1L2, TP53, TP63, TPP2, TRAF3IP3, TRAF6, TRAPPC6A, TREX1, TRPS1, TRPV1, TRPV3, TTC7A, TWIST2,
TYR, TYRP1, UACA, UBE3A, UQCRFS1, USF2, USH1C, VAC14, VCP, VDR, VEGFA, VPS33A, XDH, XIAP, XPC, ZDHHC13, ZDHHC21, ZEB1, ZFP36, ZIC2, ZMPSTE24, ZNF613
